Organism: Homo sapiens
Source: ChEA3 tissue library, circulatory
Content: genes co-expressed with the factor in samples of this tissue

Co-expressed genes (300):
EGR3, ZFP36, EGR1, DUSP1, NR4A2, FOS, JUNB, FOSB, TRIB1, CXCL2, CH17-8C20.5, MAP3K8, TMSB10P2, CCL3, KLRB1, TYROBP, BCL2A1, CCL4, AIF1, XCL2, MMP9, RPS23P8, TIMM8BP2, CD3D, PILRA,
CCDC152, CD58, MTND1P23, NACA3P, FCER1G, TRAT1, LCK, GADD45B, CCL20, APOC1, HLA-DPB1, CCR5, NFKBIA, RP11-157G21.2, FTLP8, CXCL3, CCL3L3, RSRC2, IGHVII-30-43, HLA-DMA, COX17P1, RPS27P27, TRBC1, OTOA, FTLP5,
NRBF2P3, ICAM4, MAP1LC3B2, IER2, TRAC, HLA-DRB3, HCAR3, HLA-DRB1, CCL4L2, RPL21P12, FTLP15, AK6, HSPE1P4, TNFSF14, SLAMF7, CD8A, RP11-12A2.1, PSMC1P5, PLEK, GMFG, RP11-435P24.2, MOGAT1, MRPS18C, AC092933.4, LY86,
CA2, GCHFR, HCAR2, NCF4, ID2, SELENOK, RPL36AL, C1QA, FOLR2, SLAMF1, CTB-63M22.1, FTLP14, CALHM6, HSPA6, SAT1, GZMB, PAIP2, DUSP10, CHURC1-FNTB, NDUFB2, CCL5, COX17, ATP5PF, HLA-DRB5, RP11-34P1.2,
GNLY, LA16C-17H1.3, FTLP17, KLF10, FTLP2, LY96, COXFA4L3, CTD-3105H18.5, GPR183, MTCO2P2, CLDND1, GLRX, ATP5MK, AQP3, RPL3P4, CST7, HSPE1P3, SLIRP, MTCO1P40, CD83, CD52, CTD-2027G2.1, H3-3B, AL691477.1, HS3ST2,
PLA2G7, FBP1, G0S2, RP11-465B22.3, GAP43, ATF3, CCRL2, ANKRD49, IGSF6, B2M, ZNF267, AP000687.1, WTAP, GLRX2, IL2RG, RP11-251G23.2, AC008074.1, CTD-2062F14.2, LAMTOR5, HCST, KMO, CPVL, CCDC110, KLF6, DCSTAMP,
TREM2, MS4A4A, XCL1, CWC25, TNFAIP6, THEMIS, EMC4, CD48, ATP5MGP7, ING2, ZFP91-CNTF, BIRC3, GGTA1P, ALOX5AP, JUN, IL10, PRDM1, GPR132, JAML, KLF4, SDS, EAF2, APOE, TXNP1, NKG7,
ABI1, AKR1D1, RP11-368J21.3, AC006978.6, PLAUR, RPL5P34, DUSP2, HMGB1P21, RP11-208P4.1, TRGC2, UQCR10, HLA-DQB1, HES1, PTGS2, ATP5F1EP2, SEC62, CARD16, RP11-134F2.7, ATP6V1G1, TXN, CD96, AQP9, HSPE1P1, PPCS, CAMTA1,
ZRSR2, RP11-101E19.8, MICOS10, MYLIP, HSPA1A, SPP1, DNAJB1, HLA-DRA, NBPF12, LRRC69, BHLHE40, EOMES, TMEM176B, CTSS, AIM2, CFHR1, RPS27, NDUFA12, PGA3, MED4, GADD45G, HEY1, PYHIN1, GZMH, NAPSB,
IFI30, CCL3L1, PCDHGA10, CCL18, RP11-283C24.2, GALM, CREG1, CXCL8, C1DP1, ELOC, PIGBOS1, ZNG1B, UBE2D1, LEKR1, MTCYBP4, TRAV6, MED15P9, IL2RB, RP11-75L1.2, CIAO2A, FTL, APOC1P1, NDUFA6, ABCB5, SDAD1P1,
HES5, UBBP4, CASP1, HLA-DRB7, ARC, LGALS3, IL18RAP, ZNF567, AC005300.5, IL1RN, RP11-606M12.1, TXNP3, CEP19, RGS2, VCPKMT, CTC-554D6.1, CLVS1, BTG1, IFITM2, SLC4A10, SVBP, HIGD1B, ZCCHC10, RP11-758G22.1, CD300LF,
RP11-419L20.2, CCDC174, FTLP3, HLA-B, RP11-686D22.10, DPYS, CD8B, CD2, RPL5P28, GMPSP1, RASSF5, RPL6P27, SEMA4A, BCAS2, IL23A, CKS2, CCNL1, CHMP1B, GEM, OSER1, CTD-2021K4.1, TLE4, SAP18, RP11-126M14.1, RBX1

Transcription factor: EGR2 (early growth response 2)
